Organism: Homo sapiens
Source: Enrichr library BioPlex 2017
Set type: proteins that physically interact with the named protein or belong to its complex
Resource: http://bioplex.hms.harvard.edu/

Genes (79):
- ABCA3 (ATP binding cassette subfamily A member 3)
- ABCB10 (ATP binding cassette subfamily B member 10)
- ADGRE5 (adhesion G protein-coupled receptor E5)
- ADGRL1 (adhesion G protein-coupled receptor L1)
- ALG10 (ALG10 alpha-1,2-glucosyltransferase)
- ALG8 (ALG8 alpha-1,3-glucosyltransferase)
- ALG9 (ALG9 alpha-1,2-mannosyltransferase)
- ANO6 (anoctamin 6)
- ARL6IP5 (ARF like GTPase 6 interacting protein 5)
- ATP11C (ATPase phospholipid transporting 11C (ATP11C blood group))
- B4GALT7 (beta-1,4-galactosyltransferase 7)
- BSCL2 (BSCL2 lipid droplet biogenesis associated, seipin)
- CCDC167 (coiled-coil domain containing 167)
- CERS6 (ceramide synthase 6)
- CIB1 (calcium and integrin binding 1)
- DPY19L1 (dpy-19 like C-mannosyltransferase 1)
- DPY19L4 (dpy-19 like 4)
- ECEL1 (endothelin converting enzyme like 1)
- ERMP1 (endoplasmic reticulum metallopeptidase 1)
- FITM2 (fat storage inducing transmembrane protein 2)
- FZD1 (frizzled class receptor 1)
- FZD2 (frizzled class receptor 2)
- FZD3 (frizzled class receptor 3)
- FZD7 (frizzled class receptor 7)
- FZD8 (frizzled class receptor 8)
- GJA1 (gap junction protein alpha 1)
- GJC1 (gap junction protein gamma 1)
- GP1BB (glycoprotein Ib platelet subunit beta)
- GPHRA (golgi pH regulator A)
- LEMD2 (LEM domain nuclear envelope protein 2)
- LETMD1 (LETM1 domain containing 1)
- LMF2 (lipase maturation factor 2)
- LPCAT3 (lysophosphatidylcholine acyltransferase 3)
- LRRC8A (leucine rich repeat containing 8 VRAC subunit A)
- MBOAT7 (membrane bound acylglycerophosphatidylinositol O-acyltransferase MBOAT7)
- NAT14 (N-acetyltransferase 14 (putative))
- NDC1 (NDC1 transmembrane nucleoporin)
- PGAP1 (post-GPI attachment to proteins inositol deacylase 1)
- PIGM (phosphatidylinositol glycan anchor biosynthesis class M)
- PIGO (phosphatidylinositol glycan anchor biosynthesis class O)
- POMT1 (protein O-mannosyltransferase 1)
- POMT2 (protein O-mannosyltransferase 2)
- RER1 (retention in endoplasmic reticulum sorting receptor 1)
- S1PR5 (sphingosine-1-phosphate receptor 5)
- SELENOT (selenoprotein T)
- SIDT2 (SID1 transmembrane family member 2)
- SLC12A9 (solute carrier family 12 member 9)
- SLC15A4 (solute carrier family 15 member 4)
- SLC16A10 (solute carrier family 16 member 10)
- SLC29A1 (solute carrier family 29 member 1 (Augustine blood group))
- SLC44A1 (solute carrier family 44 member 1)
- SLC44A5 (solute carrier family 44 member 5)
- SLC47A1 (solute carrier family 47 member 1)
- SLC49A4 (solute carrier family 49 member 4)
- SLC52A2 (solute carrier family 52 member 2)
- SLC61A1 (solute carrier family 61 member 1)
- SLC6A9 (solute carrier family 6 member 9)
- SLC7A2 (solute carrier family 7 member 2)
- SOAT1 (sterol O-acyltransferase 1)
- SPPL2B (signal peptide peptidase like 2B)
- TLCD4 (TLC domain containing 4)
- TMEM120A (transmembrane protein 120A)
- TMEM164 (transmembrane protein 164)
- TMEM179B (transmembrane protein 179B)
- TMEM214 (transmembrane protein 214)
- TMEM219 (transmembrane protein 219)
- TMEM222 (transmembrane protein 222)
- TMEM223 (transmembrane protein 223)
- TMEM231 (transmembrane protein 231)
- TMEM39A (transmembrane protein 39A)
- TMEM62 (transmembrane protein 62)
- TMEM87A (transmembrane protein 87A)
- TMPPE (transmembrane protein with metallophosphoesterase domain)
- TRPM4 (transient receptor potential cation channel subfamily M member 4)
- TUSC3 (tumor suppressor candidate 3)
- UGT8 (UDP glycosyltransferase 8)
- UNC93B1 (unc-93B1 regulator of TLR signaling)
- XPR1 (xenotropic and polytropic retrovirus receptor 1)
- ZDHHC18 (zDHHC palmitoyltransferase 18)

Set: UPK1A
